dyschromatosis, ichthyosis, deafness, and atopic disease
Rattus norvegicus, Rat Genome Database disease ontology annotations

A syndrome characterized by generalized hyperpigmentation with hypopigmented spots, ichthyosis, sensorineural hearing loss, atopic dermatitis, asthma, and allergic rhinitis that has material basis in compound heterozygous mutation in the OSBPL2 gene on chromosome 20q13.

Identifier: DOID:0070723
Synonyms: DIDA
Parent terms: is a autosomal recessive disease; is a syndrome
Evidence codes: ISO sequence orthology

Genes annotated directly (1):
- Osbpl2 (oxysterol binding protein-like 2): ISO from ClinVar; ISO from OMIM
